Organism: Homo sapiens
Source: Harmonizome dataset HMDB Metabolites of Enzymes
Set type: metabolite
Association: protein-metabolite associations by manual literature curation
Measurement: association by literature curation

Genes (34):
- APOB (apolipoprotein B)
- CPT1B (carnitine palmitoyltransferase 1B)
- CD36 (CD36 molecule (CD36 blood group))
- APOE (apolipoprotein E)
- LPL (lipoprotein lipase)
- MTTP (microsomal triglyceride transfer protein)
- CES1 (carboxylesterase 1)
- LIPG (lipase G, endothelial type)
- P4HB (prolyl 4-hydroxylase subunit beta)
- LIPA (lipase A, lysosomal acid type)
- PNLIP (pancreatic lipase)
- LIPE (lipase E, hormone sensitive type)
- MGLL (monoglyceride lipase)
- PLB1 (phospholipase B1)
- SLC27A1 (solute carrier family 27 member 1)
- CPT2 (carnitine palmitoyltransferase 2)
- LIPF (lipase F, gastric type)
- PNLIPRP1 (pancreatic lipase related protein 1)
- DGAT2 (diacylglycerol O-acyltransferase 2)
- LIPC (lipase C, hepatic type)
- CETP (cholesteryl ester transfer protein)
- MOGAT3 (monoacylglycerol O-acyltransferase 3)
- APOA4 (apolipoprotein A4)
- APOA5 (apolipoprotein A5)
- MOGAT2 (monoacylglycerol O-acyltransferase 2)
- CEL (carboxyl ester lipase)
- DGAT1 (diacylglycerol O-acyltransferase 1)
- PNLIPRP2 (pancreatic lipase related protein 2 (gene/pseudogene))
- PNPLA4 (patatin like domain 4, phospholipase and triacylglycerol lipase)
- CPT1A (carnitine palmitoyltransferase 1A)
- APOC3 (apolipoprotein C3)
- PNPLA3 (patatin like domain 3, 1-acylglycerol-3-phosphate O-acyltransferase)
- MOGAT1 (monoacylglycerol O-acyltransferase 1)
- APOA1 (apolipoprotein A1)

Set: TG(18:0/22:0/20:3n6)
Link: http://www.hmdb.ca/metabolites/HMDB44818
